ZNF169 (zinc finger protein 169)
Homo sapiens, ChEA3 tissue library, innate immunity

Content: genes co-expressed with the factor in samples of this tissue

Co-expressed genes (300):
TSPAN10, ZNF765, ZNF850, DNAJC22, CATSPERG, MPLKIP, EFCAB11, IZUMO2, ZNF383, FAM221A, ZNF490, CA5A, CYP1A2, HSD17B2, SCLY, USHBP1, OPRD1, NANOG, RAD51D, RP11-44D5.1, RP11-583F2.1, GABPB2, ALG14, STMND1, SEC14L6,
PROSER3, C2orf81, PLPP2, MANSC1, DLEU1, ZNF556, PCDHGA8, TRIM72, SLC27A5, SRARP, HINFP, C6orf132, MOGAT3, NPFFR1, PXMP4, RP11-58E21.1, MTO1, RP11-231P20.2, ACKR2, SPRYD4, KCNA7, ZIK1P1, FBXL18, ZNF26, PCDHB1,
CAPS, LRRC57, TAF8, TSLIG3C, RAD54L2, TRIM58, SACK1F, PCBD2, METTL8, TFAP4, XPNPEP3, SCRG1, GDPGP1, RPS6KA5, CCDC142, MTFMT, VDAC1P8, RP11-307A17.2, ADGRD2, ZNF321P, WFDC1, EYS, NOS1, KLB, CTD-2521M24.4,
GCNT3, ZNF426, TSSC2, PRDM14, PDE6A, TRIM73, SPINK9, RP11-111M22.2, MARVELD2, RNF125, PGBD4, GALR1, MMS22L, SFXN2, CYP3A5, KLRD1, TCF23, RP5-1198O20.5, NUP42, ZNF562, ZNF665, AP4S1, KCNG4, CFAP92, CFAP97D1,
ZYG11A, C4orf36, SLC35E3, RP11-252A24.2, NUDT6, YAF2, CTC-543D15.1, LYRM7, RAD51C, KIR3DX1, AC017081.1, AC017081.3, SYT12, FSD2, AC008132.13, LRRC74B, BDH1, PGBD2, PNLIPRP1, SLC36A2, ZNF891, FAM228B, TRUB2, ZNF829, C2CD3,
MPV17L, AP1M1, ELAPOR1, EYA3, CA5B, ATP1A4, XRCC2, SLC26A4, LCTL, CYP4F8, RPL32P3, KLK2, TMEM116, GTF2IP7, RP11-451G4.2, ORC2, TYRO3, GYG2P1, SLC1A6, SAG, ZNF99, RP11-270M14.1, ZNF70, CTC-281F24.3, RP11-124L9.2,
GUSBP3, CASP16P, MYH7B, MRPS23, AGMAT, CRX, ERCC4, AL023875.1, SLC35D4, CFAP221, SLC25A45, ZNF726, AC073333.1, FAAP24, H2BC26, ZNF225, CNOT2, PIGL, ONECUT3, ADGRF1, C15orf40, PIGB, ZNF396, AC073065.3, MRPL48,
MRPS17P1, ZNF493, ZNF527, METTL21A, RP11-286N22.8, ZNF716, PPP1R13L, RPS6P20, ZNF585B, ZSWIM1, ZNF843, NEK5, MGAT4C, GNRHR2, ABRAXAS1, PDE4C, SPP2, DSG3, ZNF273, PRSS27, OLA1P3, POLN, SEPTIN14, RP11-169L17.3, TRIM41,
TMEM105, AL354828.2, DEPDC4, TOGARAM2, MYCBPAP, PGM5P2, PKD1L2, HERC2P8, RP1-274L7.4, VSIG1, CCNB3P1, USP8, RP11-515E23.1, CHAF1B, NOL9, CCL28, CHST6, PLA2G4D, AP1S3, CNR2, WTIP, MLANA, ETFBKMT, TRMT10B, KCNJ15,
C4BPB, AC009060.1, ZNF835, RASEF, DMAC2L, LRRC2, ANKS4B, DNAH2, AFG2A, AGBL4, CTRC, KIF6, INMT, HSD17B13, AC004813.1, POU2AF1, MRE11, RP5-994D16.11, FANCD2, LMOD3, ZNF439, DAPK2, MEIOC, SCNN1A, CTD-2026D20.3,
C8orf34, F2RL3, HERC2P5, WDR31, STRC, ZNF431, MYO3B, AFMID, ATAD3C, GLIPR1L2, CACNA1D, OPA3, LIPH, PRR19, ZNF7, ZNF430, MYLK3, GRM6, DENND2C, COG8, GEMIN6, TAC4, STAG3L3, CICP27, POLR1C,
ZNF619, CH17-472G23.2, SLC35G5, GSDMB, RASSF6, ZNF774, ZNF208, MCF2L2, ADAMTSL3, LYPD5, CCDC125, STAP2, CRPPA, NFS1, RBM22P2, FAM153B, TMEM17, CYB5R5, SLC15A1, MIA2, TRPM6, PDE11A, RP11-2I17.1, BORCS8, CRACR2A
